LAMTOR1
Homo sapiens, miEAA, NPInter mature

microRNAs (8):
hsa-miR-106a-3p, hsa-miR-106b-3p, hsa-miR-17-3p, hsa-miR-20a-3p, hsa-miR-20b-3p, hsa-miR-519d-3p, hsa-miR-526b-3p, hsa-miR-93-3p
